# pellagra

Organism: Rattus norvegicus
Source: Rat Genome Database disease ontology annotations
Evidence codes: ISS sequence or structural similarity

A nutritional deficiency disease that is characterized by deficiency of niacin (vitamin B3), has symptom gastrointestinal disturbance, anorexia, diarrhea, dementia, hallucinations, depression, psychosis, and/or non-specific skin changes, and has material basis in deficiency of niacin, often from inadequate diet, malabsorption, or medication side effects.

Genes annotated directly (1):
- Qprt (quinolinate phosphoribosyltransferase): ISS from MouseDO

Identifier: DOID:8457
Synonyms: niacin deficiency; niacin-tryptophan deficiency; Pellagras
Parent terms: is a Vitamin B Deficiency
